Gene list: meiotic spindle (GO:0072687)
Species: Caenorhabditis elegans
Database: WormEnrichr library GO Cellular Component GeneRIF
Set type: genes linked to the term through PubMed papers that mention both

Genes (134):
- air-1 (Aurora kinase)
- air-2 (Aurora/IPL1-related protein kinase 2)
- ajm-1 (Apical junction molecule;Apical junction molecule ajm-1)
- ani-1 (Anillin-like protein 1)
- apc-2 (Anaphase-promoting complex subunit 2)
- apr-1 (Adenomatous polyposis coli protein;Adenomatous polyposis coli protein-related protein 1)
- aspm-1 (Calponin-homology (CH) domain-containing protein)
- bar-1 (Beta-catenin/armadillo-related protein 1)
- bmk-1 (Kinesin-like protein)
- bub-1 (Mitotic checkpoint serine/threonine-protein kinase bub-1)
- bub-3 (Mitotic checkpoint protein bub-3)
- car-1 (Protein LSM14 homolog car-1)
- cdc-37 (Hsp90 chaperone protein kinase-targeting subunit;putative Hsp90 co-chaperone cdc37)
- cdc-48.1 (Transitional endoplasmic reticulum ATPase homolog 1)
- cdk-1 (Cyclin-dependent kinase 1)
- ced-10 (Ras-related protein ced-10)
- chc-1 (putative clathrin heavy chain 1)
- che-10 (Rootletin)
- cki-2 (Cyclin-dependent kinase inhibitor domain-containing protein)
- cls-1 (Protein CLASP-1)
- cls-2 (Protein CLASP-2;TOG domain-containing protein)
- cls-3 (Protein CLASP-3)
- cmd-1 (Calmodulin;EF-hand domain-containing protein)
- csnk-1 (Casein kinase I gamma)
- cul-2 (Cullin-2)
- cwn-1 (Protein Wnt-1)
- cyb-1 (G2/mitotic-specific cyclin-B1)
- cyb-3 (G2/mitotic-specific cyclin-B3)
- cyk-4 (Rac GTPase-activating protein 1)
- dhc-1 (Dynein heavy chain, cytoplasmic)
- dhc-3 (Dynein Heavy Chain)
- dnc-1 (Dynactin subunit 1;Dynein associated protein domain-containing protein)
- dyn-1 (Dynamin)
- dyrb-1 (Dynein light chain roadblock)
- eat-16 (RGS domain-containing protein;Regulator of G-protein signaling 7)
- efa-6 (Exchange factor for Arf-6)
- F47G4.4 (WD_REPEATS_REGION domain-containing protein)
- fzr-1 (Fizzy-related protein homolog)
- fzy-1 (WD repeat-containing protein fzy-1)
- goa-1 (Guanine nucleotide-binding protein G(o) subunit alpha)
- gpa-16 (Guanine nucleotide-binding protein alpha-16 subunit)
- gpr-1 (G-protein regulator 1)
- gpr-2 (G-protein regulator 2)
- grdn-1 (Girdin homolog)
- gsk-3 (Glycogen synthase kinase-3)
- gsp-1 (Serine/threonine-protein phosphatase PP1-alpha)
- gsp-2 (Serine/threonine-protein phosphatase PP1-beta)
- hcp-1 (HoloCentric chromosome binding Protein)
- hcp-2 (HoloCentric chromosome binding Protein)
- ima-2 (Importin subunit alpha-2)
- imb-1 (Importin N-terminal domain-containing protein)
- klc-2 (Kinesin light chain)
- klp-15 (Kinesin motor domain-containing protein)
- klp-16 (Kinesin motor domain-containing protein)
- klp-18 (Kinesin motor domain-containing protein)
- klp-19 (Kinesin-like protein klp-19)
- klp-7 (Kinesin-like protein)
- let-711 (CCR4-NOT transcription complex subunit let-711)
- let-92 (Serine/threonine-protein phosphatase 2A catalytic subunit)
- let-99 (Protein let-99)
- lin-23 (F-box domain-containing protein;F-box/WD repeat-containing protein lin-23)
- lin-41 (Protein lin-41)
- lin-5 (Spindle apparatus protein lin-5)
- lis-1 (Lissencephaly-1 homolog)
- mbk-2 (Dual specificity tyrosine-phosphorylation-regulated kinase mbk-2)
- mdf-1 (uncharacterized protein)
- mdf-2 (HORMA domain-containing protein;Mitotic spindle assembly checkpoint protein MAD2A)
- mei-1 (Meiotic spindle formation protein mei-1)
- mei-2 (Meiotic spindle formation protein 2)
- mel-26 (Protein maternal effect lethal 26;Protein roadkill)
- mes-1 (Protein mes-1)
- mig-5 (Segment polarity protein dishevelled homolog mig-5)
- moe-3 (CCCH-type zinc finger protein moe-3)
- mom-5 (Protein mom-5)
- msp-51 (Major sperm protein 19/31/40/45/50/51/53/59/61/65/81/113/142)
- ndc-80 (Kinetochore protein ndc-80)
- nmy-2 (Myosin-11)
- npp-3 (Nuclear Pore complex Protein)
- npp-5 (Nuclear pore complex protein 5)
- oma-1 (CCCH-type zinc finger protein oma-1)
- oma-2 (CCCH-type zinc finger protein oma-2)
- ostd-1 (Dolichyl-diphosphooligosaccharide--protein glycosyltransferase subunit 2)
- paa-1 (putative serine/threonine-protein phosphatase PP2A regulatory subunit)
- pam-1 (Puromycin-sensitive aminopeptidase)
- par-1 (Serine/threonine-protein kinase par-1)
- par-2 (RING-type domain-containing protein)
- par-3 (PDZ domain-containing protein;Partitioning defective protein 3)
- par-4 (Serine/threonine-protein kinase par-4)
- par-6 (Partitioning defective protein 6)
- pch-2 (Putative pachytene checkpoint protein 2)
- pig-1 (Maternal embryonic leucine zipper kinase)
- pkc-3 (Protein kinase C-like 3)
- plk-1 (Serine/threonine-protein kinase plk-1)
- ppfr-1 (Serine/threonine-protein phosphatase 4 regulatory subunit 1)
- pph-6 (Serine/threonine-protein phosphatase 6 catalytic subunit)
- ppk-1 (PIPK domain-containing protein)
- pptr-2 (Serine/threonine protein phosphatase 2A regulatory subunit)
- rab-11.1 (Ras-related protein rab-11.1)
- rac-2 (Ras-related protein rac-2)
- rack-1 (Small ribosomal subunit protein RACK1)
- ran-1 (GTP-binding nuclear protein ran-1)
- ric-8 (Chaperone ric-8;Synembryn;Synembryn-A)
- rsa-1 (Serine/threonine-protein phosphatase 2A regulatory subunit rsa-1)
- rsa-2 (Regulator of spindle assembly protein 2)
- san-1 (BUB1 N-terminal domain-containing protein)
- sas-4 (Spindle assembly abnormal protein 4)
- sas-5 (Spindle assembly abnormal protein 5)
- sas-6 (Spindle assembly abnormal protein 6)
- sas-7 (Spindle assembly abnormal protein 7)
- sdn-1 (Syndecan;putative syndecan)
- sel-10 (F-box/WD repeat-containing protein sel-10)
- sep-1 (Separin homolog sep-1)
- ska-1 (SKA complex subunit 1)
- spd-1 (Protein regulator of cytokinesis 1)
- spd-2 (Spindle-defective protein 2)
- spd-5 (Spindle-defective protein 5)
- spdl-1 (Spindly-like protein spdl-1)
- src-1 (Tyrosine protein-kinase src-1)
- sun-1 (Sun domain-containing protein 1)
- sys-1 (Beta-catenin homolog sys-1)
- tac-1 (Transforming acid coiled-coil-containing protein 1)
- tba-5 (Tubulin alpha chain)
- tbg-1 (Tubulin gamma chain)
- tcc-1 (Ribosome-binding protein 1)
- tpxl-1 (TPX2 domain-containing protein)
- txdc-9 (Thioredoxin domain-containing protein 9)
- ubxn-2 (SEP domain-containing protein;UBX domain-containing protein;UBX domain-containing protein 2)
- wee-1.3 (Membrane-associated tyrosine- and threonine-specific cdc2-inhibitory kinase wee-1.3)
- wrm-1 (Armadillo repeat-containing protein wrm-1)
- zen-4 (Kinesin-like protein)
- zyg-1 (putative serine/threonine-protein kinase zyg-1)
- zyg-11 (Early embryogenesis protein zyg-11)
- zyg-8 (Serine/threonine-protein kinase zyg-8)
- zyg-9 (Zygote defective protein 9)
